Organism: Homo sapiens
Source: Harmonizome dataset HMDB Metabolites of Enzymes
Set type: metabolite
Association: protein-metabolite associations by manual literature curation
Measurement: association by literature curation

Genes (26):
- APOC2 (apolipoprotein C2)
- CEL (carboxyl ester lipase)
- CES1 (carboxylesterase 1)
- DGAT1 (diacylglycerol O-acyltransferase 1)
- DGAT2 (diacylglycerol O-acyltransferase 2)
- GPAT3 (glycerol-3-phosphate acyltransferase 3)
- LIPC (lipase C, hepatic type)
- LIPE (lipase E, hormone sensitive type)
- LIPF (lipase F, gastric type)
- LIPG (lipase G, endothelial type)
- LPL (lipoprotein lipase)
- MGLL (monoglyceride lipase)
- MOGAT1 (monoacylglycerol O-acyltransferase 1)
- MOGAT2 (monoacylglycerol O-acyltransferase 2)
- MOGAT3 (monoacylglycerol O-acyltransferase 3)
- MTTP (microsomal triglyceride transfer protein)
- P4HB (prolyl 4-hydroxylase subunit beta)
- PLB1 (phospholipase B1)
- PLIN4 (perilipin 4)
- PNLIP (pancreatic lipase)
- PNLIPRP1 (pancreatic lipase related protein 1)
- PNLIPRP2 (pancreatic lipase related protein 2 (gene/pseudogene))
- PNLIPRP3 (pancreatic lipase related protein 3)
- PNPLA2 (patatin like domain 2, triacylglycerol lipase)
- PNPLA3 (patatin like domain 3, 1-acylglycerol-3-phosphate O-acyltransferase)
- PNPLA4 (patatin like domain 4, phospholipase and triacylglycerol lipase)

Gene list: TG(18:3(9Z,12Z,15Z)/18:3(9Z,12Z,15Z)/22:6(4Z,7Z,10Z,13Z,16Z,19Z))[iso3]
Link: http://www.hmdb.ca/metabolites/HMDB10512
